# proton-transporting ATPase activity, rotational mechanism

Organism: Drosophila melanogaster
Source: Gene Ontology annotations
Aspect: molecular function
Evidence codes: IBA biological aspect of ancestor; IC inferred by curator; IDA direct assay; IEA electronic annotation; IGI genetic interaction; ISM sequence model; ISS sequence or structural similarity

Enables the transfer of protons from one side of a membrane to the other by a rotational mechanism according to the reaction: ATP + H2O + 4 H+(in) => ADP + phosphate + 5 H+(out).

Genes annotated directly (28):
- CG15719 (uncharacterized protein): enables, IEA
- Vha100-1 (Vacuolar H[+] ATPase 100kD subunit 1): contributes to, IBA; ISS PMID:10340851 | enables, IEA
- Vha100-2 (Vacuolar H[+] ATPase 100kD subunit 2): contributes to, IC PMID:15855386; IBA; ISS PMID:10340851 | enables, IEA
- Vha100-3 (Vacuolar H[+] ATPase 100kD subunit 3): contributes to, IBA; ISS PMID:10340851 | enables, IEA
- Vha100-4 (Vacuolar H[+] ATPase 100kD subunit 4): contributes to, ISS; IBA | enables, IEA
- Vha100-5 (Vacuolar H[+] ATPase 100kD subunit 5): contributes to, ISS; IBA | enables, IEA
- Vha13 (Vacuolar H[+] ATPase 13kD subunit): contributes to, IC PMID:15855386 | enables, IEA
- Vha14-1 (Vacuolar H[+] ATPase 14kD subunit 1): contributes to, IC PMID:15855386 | enables, IEA
- Vha14-2 (Vacuolar H[+] ATPase 14kD subunit 2): enables, IEA
- Vha16-1 (Vacuolar H[+] ATPase 16kD subunit 1): contributes to, IC PMID:15855386 | enables, IEA
- Vha26 (Vacuolar H[+]-ATPase 26kD subunit): contributes to, IC PMID:15855386 | enables, IEA; IBA
- Vha36-1 (Vacuolar H[+] ATPase 36kD subunit 1): contributes to, IC PMID:15855386; IBA | enables, IEA
- Vha36-2 (Vacuolar H[+] ATPase 36kD subunit 2): contributes to, IC; IBA | enables, IEA
- Vha36-3 (Vacuolar H[+] ATPase 36kD subunit 3): contributes to, IC; IBA | enables, IEA
- Vha44 (Vacuolar H[+] ATPase 44kD subunit): contributes to, IC PMID:15855386 | enables, IEA; IBA
- Vha55 (Vacuolar H[+]-ATPase 55kD subunit): contributes to, IC PMID:15855386; IDA PMID:16735441; IGI with SGD:S000000331 PMID:16735441 | enables, IEA
- Vha68-1 (Vacuolar H[+] ATPase 68kD subunit 1): contributes to, IBA | enables, IEA
- Vha68-2 (Vacuolar H[+] ATPase 68 kDa subunit 2): contributes to, IC PMID:15855386; IBA | enables, IEA
- Vha68-3 (Vacuolar H[+] ATPase 68kD subunit 3): contributes to, IC; IBA | enables, IEA
- VhaAC39-1 (Vacuolar H[+] ATPase AC39 subunit 1): contributes to, IC PMID:15855386; IBA; ISS PMID:10340851 | enables, IEA
- VhaAC39-2 (Vacuolar H[+] ATPase AC39 subunit 2): contributes to, ISS; IBA | enables, IEA
- VhaM9.7-a (Vacuolar H[+] ATPase M9.7 subunit a): contributes to, IBA; ISM | enables, IEA
- VhaM9.7-b (Vacuolar H[+] ATPase M9.7 subunit b): contributes to, IC PMID:15855386; IBA | enables, IEA
- VhaM9.7-c (Vacuolar H[+] ATPase M9.7 subunit c): contributes to, IBA; ISM | enables, IEA
- VhaM9.7-d (Vacuolar H[+] ATPase M9.7 subunit d): contributes to, IBA; ISM | enables, IEA
- VhaPPA1-1 (Vacuolar H[+] ATPase PPA1 subunit 1): contributes to, IC PMID:15855386 | enables, IEA
- VhaPPA1-2 (Vacuolar H[+] ATPase PPA1 subunit 2): contributes to, IC | enables, IEA
- VhaSFD (Vacuolar H[+]-ATPase SFD subunit): contributes to, IC PMID:15855386 | enables, IEA

Genes annotated directly: contributes to, ISM | enables, IEA (4):
- Vha16-2 (Vacuolar H[+] ATPase 16kD subunit 2)
- Vha16-3 (Vacuolar H[+] ATPase 16kD subunit 3)
- Vha16-4 (Vacuolar H[+] ATPase 16kD subunit 4)
- Vha16-5 (Vacuolar H[+] ATPase 16kD subunit 5)

Identifier: GO:0046961
Synonyms: hydrogen ion transporting ATPase activity, rotational mechanism
Parent terms: is a proton transmembrane transporter activity; is a ATPase-coupled monoatomic cation transmembrane transporter activity; is a ATPase activity, coupled to transmembrane movement of ions, rotational mechanism
